Cell type: Monocytes, Liver
Species: Homo sapiens
Database: singleCellBase
Subtypes: Mono 1 cells; Mono 2 cells
Papers: Onco-fetal Reprogramming of Endothelial cellss Drives Immunosuppressive Macrophages in Hepatocellular Carcinoma | Single-cell landscape of the ecosystem in early-relapse hepatocellular carcinoma
Tissue: Liver

Markers, PMID 32976798 (1):
S100A8

Markers, PMID 33357445 (3):
FCN1 APOBEC3A THBS1

Markers, PMID 33357445 (3):
PRF1, GNLY, KLRC4-KLRK1
